Organism: Mus musculus
Source: MSigDB 2026.2.Mm, GO biological process

Members (30):
Arnt, Atp1a1, Bmp2, Bmp5, Bmp6, Cacna1a, Clcn2, Cyp17a1, Dab2, Dgkq, Dkk3, Egr1, Ffar3, Gh, H6pd, Hif1a, Igf1, Igf1r, Igf2, Lhcgr, Mc2r, Nr3c1, Nr5a2, Pde8b, Pomc,
Por, Ppargc1a, Rest, Stc2, Wnt4

Gene list: GOBP_REGULATION_OF_HORMONE_BIOSYNTHETIC_PROCESS
regulation of hormone biosynthetic process
Exact source: GO:0046885
